ZNF571 (Homo sapiens): relations recorded in curated interaction databases

ZNF571 interacts with ARHGAP24 (BioGRID) [PMID 36168627]; CSTF2T (IntAct/BioGRID) [PMID 28514442, 33961781]; HERC1 (IntAct/BioGRID) [PMID 28514442, 33961781]; RIGI (BioGRID) [PMID 32513696]; VIRMA (BioGRID) [PMID 29507755].